Set: mir135a
Species: Homo sapiens
Database: Harmonizome dataset GeneRIF Biological Term Annotations
Set type: biological term
Association: gene-biological term associations from literature-supported statements describing functions of genes
Measurement: association by literature curation

Genes (11):
- BCL2 (BCL2 apoptosis regulator)
- HOXA10 (homeobox A10)
- MIR135A2 (microRNA 135a-2)
- MIR124-1 (microRNA 124-1)
- NR3C2 (nuclear receptor subfamily 3 group C member 2)
- ALOX5AP (arachidonate 5-lipoxygenase activating protein)
- NFKB1 (nuclear factor kappa B subunit 1)
- BMI1 (BMI1 proto-oncogene, polycomb ring finger)
- JAK2 (Janus kinase 2)
- MIR135A1 (microRNA 135a-1)
- MTSS1 (MTSS I-BAR domain containing 1)
